# histone H3R2 demethylase activity

Organism: Drosophila melanogaster
Source: Gene Ontology annotations
Aspect: molecular function
Evidence codes: ISS sequence or structural similarity

Catalysis of the removal of the methyl group from a modified arginine residue at position 2 of the histone H3 protein. This is a dioxygenase reaction that is dependent on Fe(II) and 2-oxoglutarate.

Genes annotated directly (1):
- JMJD6 (Jumonji domain containing 6): enables, ISS

Identifier: GO:0033746
Synonyms: histone demethylase activity (H3-R2 specific); histone H3-methyl-arginine-2 demethylase activity; histone H3-R2 demethylase activity; histone H3R2me demethylase activity
Parent terms: is a 2-oxoglutarate-dependent dioxygenase activity; is a histone H3 demethylase activity
